Phenotype: increased respiratory epithelial sodium ion transmembrane transport
Species: Rattus norvegicus
Database: Rat Genome Database, Mammalian Phenotype annotations
Description: increase in the directed movement of sodium ion from one side of the respiratory epithelial cell membrane to the other
Identifier: MP:0014183
Parent terms: is a abnormal respiratory epithelial sodium ion transmembrane transport

Genes whose perturbation gives this phenotype (1):
- Cftr (CF transmembrane conductance regulator): PMID:31942562
